# detection of lipoteichoic acid

Organism: Homo sapiens
Source: Gene Ontology annotations
Aspect: biological process
Evidence codes: IEA electronic annotation

The series of events in which a lipoteichoic acid stimulus is received by a cell and converted into a molecular signal; lipoteichoic acid is a major component of the cell wall of gram-positive bacteria and typically consists of a chain of glycerol-phosphate repeating units linked to a glycolipid anchor.

Genes annotated directly (1):
- TREM2 (triggering receptor expressed on myeloid cells 2): involved in, IEA

Identifier: GO:0070392
Synonyms: detection of LTA
Parent terms: is a detection of molecule of bacterial origin; is a response to lipoteichoic acid
